Relations of Homo sapiens P2RX5 in MSigDB transcription factor motif sets, through Pathway Commons

P2RX5 has its expression controlled by HNF1A; REPIN1; TBP; TCF3.